# micturition

Organism: Canis lupus familiaris
Source: Gene Ontology annotations
Aspect: biological process
Evidence codes: IEA electronic annotation; ISA sequence alignment

The regulation of body fluids process in which parasympathetic nerves stimulate the bladder wall muscle to contract and expel urine from the body.

Genes annotated directly (2):
- KCNMA1 (potassium calcium-activated channel subfamily M alpha 1): involved in, IEA; ISA PMID:8973172
- SCN11A (sodium voltage-gated channel alpha subunit 11): involved in, IEA

Further genes annotated to more specific terms (1):
- CHRNB4 (cholinergic receptor nicotinic beta 4 subunit)

Identifier: GO:0060073
Synonyms: urination; urine voiding
Parent terms: is a renal system process; is a excretion
Child terms with annotated genes: smooth muscle contraction involved in micturition (1); synaptic transmission involved in micturition (1)
